pronephric nephron development
Gallus gallus, Gene Ontology annotations

The process whose specific outcome is the progression of the pronephric nephron over time, from its formation to the mature structure. A pronephric nephron is the functional unit of the pronephros.

Identifier: GO:0039019
Parent terms: is a nephron development; part of pronephros development
Child terms with annotated genes: pronephric nephron tubule development (1)
Aspect: biological process
Evidence codes: IEA electronic annotation

Genes annotated directly (1):
- SEC61A1 (Sec61 translocon alpha 1 subunit): involved in, IEA

Further genes annotated to more specific terms (1):
- HNF1B (HNF1 homeobox B)
